Transcription factor: ZNF616 (zinc finger protein 616)
Species: Homo sapiens
Database: ChEA3 tissue library, prostate
Content: genes co-expressed with the factor in samples of this tissue

Co-expressed genes (300):
ZNF441, ZNF549, TERF1, ZNF480, SCGB3A2, ZNF551, ZNF33B, ZNF37A, ZNF548, ZNF85, GIGYF2, ZNF33A, ZNF675, ZNF493, ZNF586, ERCC6, TRIP11, PPIP5K2, ZNF17, KRABD5, ZC3H14, HHLA1, ZNF808, ZNF813, PUS7L,
RBM28, TTC3, ZNF562, ZNF776, TEX9, ZNF557, ZNF124, ATF7IP, ZNF667, CLASP2, ZNF708, GOLGA4, CLOCK, SYNJ2BP, DYNAP, XRCC2, ZNF254, USF3, ZNF470, ZNF426, ANKRD17, JMJD1C, TLK2, BPTF, SHPRH,
CCDC66, ZNF44, ZNF320, ZNF37BP, DNAJC10, ZNF844, THUMPD1, ZNF347, WHAMMP2, NXNL2, CLN5, LCLAT1, FGF13, FAM47E, ZFP14, SCAF11, ZNF197, GCC2, ATXN3, AKR1B15, ZNF519, MRE11, ALG11, ORC4, CCDC125,
SLX4IP, ZNF836, METTL8, TPH2, MED17, FRK, B4GALNT2, ELOC, BLOC1S6, NAPG, CCDC122, ZDHHC15, PGBD2, ZNF280D, NOPCHAP1, RPAP2, TOGARAM2, KCNV1, ZSCAN30, CCDC148, ZNF829, ZNF611, RP11-25D10.2, LRRK1, LLPH,
ZNF670-ZNF695, PHF3, UTS2B, TET1, ZNF587B, CFAP70, OR11A1, MIPOL1, ZNF891, DNAL1, ZNF91, SAR1A, C8orf34, ZNF268, ZNF780B, ATRX, CTD-2245F17.3, HTN1, ATP9B, BRWD1, WDPCP, FGF5, FAM241A, FSIP2, TMEM212,
ZNF766, CENPC, TET2, TOGARAM1, PHC3, KCNE4, CEP43, ARHGAP28, CSMD3, UEVLD, IFT88, PCNX4, ERVW-1, ZNF773, ZNF621, SPEF2, ZNF160, ZNF841, ETFBKMT, CRYBG3, HTRA4, CYB5R4, ACSM2A, MCF2L2, ZNF780A,
GOLGB1, HYCC2, SYAP1, ZNF431, INTU, RP11-455G16.1, ZNF528, LINC02898, KATNAL2, TASOR, ZNF329, AL023806.1, MGAT4C, SULT1B1, HTN3, PLEKHA5, DDHD1, NEDD4, SBF2, TIGD1, DIAPH2, OR7E94P, RGPD6, USP15, ZNF43,
EFHC1, KYNU, SMAD2, ZNF440, ANKLE1, KPNA5, PPP2R2B, ZKSCAN8, SIRPB1, PHF20L1, C4BPB, UGGT2, SLC27A5, AMN1, CFAP54, ZNF141, EIF4E, ZNF506, ZNF417, KLRD1, PHACTR3, ADAM32, MTRFR, TMEM45A, TYW5,
FBXL2, TBC1D8B, ZNF721, ZNF544, ZNF224, OPHN1, XKR9, RP11-1023L17.1, IYD, DNAH14, GLIPR1L2, KIR3DX1, HERC2P5, ZNF134, NAA25, TBC1D32, SPICE1, ZNF233, RPP14, ZC3H11D, ZNF850, SENP5, FAXC, HERC2P8, ZNF587,
ARID2, ZNF880, TFPI, CCDC91, ASB3, TVP23C, ABRAXAS1, TMEM192, ZNF432, DAAM1, ORC2, TCTN1, BEST3, TMC2, ZNF382, GSG1, ZNF613, ZNF606, CMSS1, UBN2, CCDC186, ZNF529, ZNF793, TMEM182, ANKRD36BP2,
FAM227A, RGPD8, ZNF253, EPC1, SCRN3, SPC25, CDC27P1, ZRANB3, PCDHA4, ZNF471, ZNF200, SFT2D2, ODF2L, AC074141.3, USP49, C9orf85, TCAF2, HLA-DQA1, MAB21L3, CRYBB2P1, ZNF181, CCDC7, ZNF28, RP11-153M7.3, SENP6,
ZNF264, AL596220.1, RP11-124L9.2, CCDC144BP, ATP10B, ABCA9, AC092881.1, HELZ, RUFY2, NOTCH2NLA, SHC4, ZNF252P, ZNF782, RP11-226E21.4, ZNF546, RPS6KA5, RP11-646I6.3, ARL17B, RBAK, ALMS1, RP11-749H20.3, GPALPP1, TMEM67, MTO1, AC008072.1
